Organism: Homo sapiens
Source: Enrichr library lncHUB lncRNA Co-Expression
Set type: genes whose expression correlates most with the named gene across public RNA-seq samples
Resource: https://amp.pharm.mssm.edu/lnchub/

Genes (100):
SYNGR3, SYT17, TERF1, CR1L, RTP2, FOXI1, SLC2A4, ATP6AP2, USP44, MMP24, FRMPD4, PVALB, PSG5, KCNN1, ASCL1, MEIOC, CKMT2, MYO1H, ZSWIM2, SNX24, DBX1, TMEM61, CYLC1, DMRT2, ATP6V0A4,
PRDM14, INSYN1, ZNF723, PRKAG2, CLCNKB, TRIM77, MUC20, TRIM50, PLA2G4F, TANGO2, GALNT17, DNMT3B, TMEM255A, PLAA, DPPA4, LIN28A, PDP1, BSND, ZSCAN10, GABARAPL1, AMPD3, CCDC166, GPRC6A, TFCP2L1, KRTAP5-8,
ZNF99, ERP27, NDUFA6, TRIM71, CPXM2, TBC1D14, PDCD6, LRRC14B, HCN2, SLC6A5, TMEM213, ATP6V0D2, UBE2QL1, CALB2, HSD11B2, TLE7, KIF21A, ZDHHC23, CDY2B, HAGHL, ATP6V1G3, ODAD3, C7orf57, PACRG, PLEKHD1,
KLHL3, OR1L8, C3orf18, ATP6V1B1, TIPE3, NRG2, ZIC3, DPPA3, DUSP15, PLLP, CDY2A, SLC43A2, ATP6V1A, SLC4A1, MSGN1, TDRD15, TMEM38A, CLNK, UPP1, TBC1D1, C4orf51, TSPAN5, LIN28B, CAAP1, KLK15

Gene set: LINC02136
